Disease: cystathioninuria
Species: Drosophila melanogaster
Database: Alliance of Genome Resources disease annotations
Description: An amino acid metabolic disorder that is characterized by elevated plasma and urinary cystathionine levels that has material basis in autosomal recessive inheritance of homozygous or compound heterozygous mutation in the gene encoding cystathionine gamma-lyase (CTH) on chromosome 1p31.
Identifier: DOID:0090142
Synonyms: cystathionase deficiency; cystathione gamma-lyase deficiency syndrome; gamma-cystathionase deficiency
Parent terms: is a autosomal recessive disease; is a amino acid metabolic disorder; is a hyperhomocysteinemia
Evidence codes: IEA electronic annotation

Associated genes (1):
- Cth (Cystathionine gamma-lyase): implicated via orthology, IEA based on CTH (Hsa), Cth (Mmu), cthl (Dre)
